Organism: Rattus norvegicus
Source: Rat Genome Database disease ontology annotations
Evidence codes: ISO sequence orthology

Genes annotated directly (7):
- Selp (selectin P): ISO PMID:20885295
- Thbd (thrombomodulin): severity, ISO PMID:22170884
- Fgg (fibrinogen gamma chain): ISO PMID:17951283
- Fga (fibrinogen alpha chain): ISO PMID:17951283
- Notch3 (notch receptor 3): ISO from ClinVar PMID:20038773
- Nr1d1 (nuclear receptor subfamily 1, group D, member 1): ISO PMID:23083441
- Col4a1 (collagen type IV alpha 1 chain): ISO from CTD PMID:16598045

Further genes annotated to more specific terms (35):
Ace, Agt, App, Ar, Arhgef15, Col4a2, Col4a4, Colgalt1, Cst3, Ctsa, Gla, Gla<em2Mcwi>, H19, Il1a, Il1b, Itm2b, Kat6b, Krit1, Mefv, mt-Atp6, mt-Co1, mt-Co2, mt-Co3, mt-Cytb, mt-Nd1,
mt-Nd3, mt-Nd4, mt-Nd5, mt-Nd6, Mylk2, Nit1, Polg, Sod1, Sod2, Vdr

Disease: brain small vessel disease
A brain disease characterized by abnormalities in the small blood vessels in the brain.
Identifier: DOID:0112313
Synonyms: brain small vessel diseases; BSVD; cerebral microangiopathies; cerebral microangiopathy; cerebral small vessel disease; cerebral small vessel diseases
Parent terms: is a cerebrovascular disease
Child terms with annotated genes: autosomal recessive brain small vessel disease 2B (1); brain small vessel disease 4 (1); brain small vessel disease 5 with osteoporosis (1); brain small vessel disease 6 with leukoencephalopathy (1); CST3-related cerebral amyloid angiopathy (3); brain small vessel disease 1 (2); autosomal dominant brain small vessel disease 2A (2); brain small vessel disease 3 (1); Fabry disease (10); MELAS syndrome (15); Lacunar Strokes (1); small artery occlusion (1)
